Disease: intestinal atresia
Species: Xenopus laevis
Database: Alliance of Genome Resources disease annotations
Description: Congenital obliteration of the lumen of the intestine, with the ILEUM involved in 50% of the cases and the JEJUNUM and DUODENUM following in frequency. It is the most frequent cause of INTESTINAL OBSTRUCTION in NEWBORNS. (From Stedman, 25th ed)
Identifier: DOID:10486
Synonyms: apple peel intestinal atresia; apple peel small bowel syndrome; Apple Peel Syndrome; Apple Peel Syndromes; Congenital Intestinal Atresia; Congenital Intestinal Atresias
Parent terms: is a intestinal disease; is a Digestive System Abnormalities
Child terms with annotated genes: Stromme syndrome (1); multiple intestinal atresia (2)
Evidence codes: IEA electronic annotation

Associated genes (2):
- pi4ka.L (phosphatidylinositol 4-kinase, catalytic, alpha L homeolog): implicated via orthology, IEA based on PI4KA (Hsa)
- pi4ka.S (phosphatidylinositol 4-kinase, catalytic, alpha S homeolog): implicated via orthology, IEA based on PI4KA (Hsa)

Further genes annotated to more specific terms (3):
cenpf.L, ttc7a.L, ttc7a.S
